MYB61 binding targets (part 1 of 2)
Arabidopsis thaliana, Plant Cistrome DAP-seq (O'Malley et al. 2016)

Family: MYB
Product: myb domain protein 61
GEO sample: GSM1925461
Assay: DAP-seq on PCR-amplified, unmethylated leaf genomic DNA
Peaks: 14601
Target rule: peak summit from 1,000 bp upstream to 200 bp downstream of the gene start

Genes with a peak near their start (3575):
STP2, CER2, GSTF12, AT5G01850, AT4G38790, AT1G19190, AT1G35420, AT4G36245, FMO GS-OX1, AT2G43770, AT5G02850, AT4G14190, AT3G27600, AT1G64600, VTC5, AT5G43020, AT4G38980, AT3G14830, AT5G52790, YLS5, LOG2, AT1G75180, AT5G30520, AT1G70810, AT1G12570,
AT5G43190, AT4G13360, AT2G44760, AT5G55750, AGP9, CUL2, 4CL3, AT5G07940, AT1G30300, EIF4A1, AT2G43160, AT5G60720, AT2G34730, AT1G35180, AT3G50030, AT3G15080, AT1G80780, bZIP3, AT1G20967, AT4G27745, AT5G10740, MBD9, AT5G57580, AT1G48830, IDH-V,
FAR6, RHS8, CRT1b, AT2G37580, AT1G12500, AT4G14746, DET1, AT3G45040, AT2G29628, AT5G55220, MYB84, PIP5K1, AT3G60075, AT1G29465, AT4G25940, TEL1, SIR, AT1G06560, SRX, AT1G60300, AT5G14120, AT4G10150, ABCG32, AT2G40205, AT3G28040,
BGLU36, AT5G06940, EXO70F1, ARF3, WAKL1, AT3G12760, DEG9, AT1G66820, PMI1, AT3G17370, ATGA2OX1, AT1G65560, CYP705A2, AT1G48840, AT3G41768, AT2G22760, AT3G54980, AT5G53635, AT4G39753, HDG11, GILP, AT4G34550, AT5G13720, ADR1-L3, ATCSLB05,
AT1G28610, AT4G12740, AT5G58150, RPT2b, AT2G47380, AT5G08450, MYB4, AT4G13918, AT5G61610, AT5G62210, AT1G10150, AT5G67200, AT5G09445, AT3G15920, TIR, MIR167b, CPUORF47, AT3G19615, NF-YA6, AT1G77932, AT4G22110, AT1G05070, AT3G25855, AT3G56140, AT3G23390,
ADT1, AT2G36860, UGT78D3, AT2G19380, AT2G37035, OLEO3, AT3G61260, PRORP1, FRL2, AT5G25230, AT1G63290, AT3G49820, VPS60.1, DER1, AT5G11225, AT2G47320, AT4G19570, FTSZ1-1, AT4G32272, AT4G31450, AT1G27100, AT5G51780, AT5G60335, ADL6, AT1G17285,
AT5G24430, TBL1, AT5G19950, AT3G12870, MAP1B, scpl28, AT2G42835, AT2G34970, AT5G53380, AT5G53990, SBP2, RUS5, RING1, AT3G53190, IQD25, SPS1F, FAD3, CYP81D1, AT1G18430, AT2G45860, CKL6, AT3G11160, AT5G10040, AT1G14890, AT5G37340,
AT3G61810, AT2G41990, AT5G22100, PUR5, TOM20-2, AT5G18740, AT2G14520, ECI1, ABCB20, PLDBETA2, AT3G02860, ABCG26, AT1G07795, GUT2, AT2G45910, AT5G60010, HPR, AT2G41790, AT2G18320, ATG12A, AT1G06630, AT3G50210, AGL49, AT5G60710, AT2G30820,
AT4G17410, WRKY71, AT2G41473, AT1G23640, MYB64, RLP22, AT1G29370, AT3G63090, AT3G16650, AT3G52790, CB5-C, AT3G26550, EXPA20, LPA2, LBD11, KAI2, AT1G51440, KCS6, TIL1, AT4G15930, AT4G23030, AT4G40045, AT1G21420, SOT16, AT1G22440,
AT1G28400, TET13, AT5G01595, AT5G60000, AT3G04300, DL1E, AT1G15250, Cand6, RFNR2, AT3G18250, AT3G12950, EIF3E, AT3G61320, ZFP8, AT3G07480, AT3G02670, AT2G27700, CIB1, SOT17, AT1G06550, AT3G50337, AT3G05230, AT1G14225, TOC75-I, EMB2766,
PHT2;1, AT3G50300, AT5G44920, GRP23, AT4G07380, AtIPCS3, ARI8, BIA1, AT2G27240, AT2G22530, MGT9, AT1G05040, AT1G72200, CYCB1;5, ACR11, GDPD3, ASP5, AT4G32285, AT3G03140, AT5G06980, AT1G12000, LBD13, AT4G37295, CRK12, GXMT1,
AT1G03506, AT5G51680, AT5G23130, CRK14, AT5G27280, AT5G49220, AT3G59940, BCAT-1, UBQ3, AT5G40000, GPX2, ACYB-2, AT2G05755, AT1G35365, MIR413, AT2G26090, AT2G20835, AT2G30840, MAT3, AT3G20390, AT2G42390, ACA5, AT3G04220, AT4G24110, AT2G13125,
TOPP6, AT4G15450, AT2G31040, AT4G16610, WPP1, AT3G50400, LSH7, AT1G50140, AT3G22450, AT2G17630, AT1G44970, AT2G23400, AT4G01328, AT4G08760, AT4G11911, PLA2-ALPHA, CBL1, AT4G36860, Cpn60beta3, TOPP1, AT1G64910, CINV1, AT1G68850, AT4G25980, STH,
AT4G17740, PPOX, AT5G15845, RPS5B, PRP4, AT3G58930, ATX1, AT1G50930, NAC024, POP4, CAP1, AGL94, AT4G17718, AT3G01705, ASB1, AT2G35585, RLP3, AT4G35880, PIL2, AT1G17430, SURF1, ET2, AT2G44660, AT2G43261, CGR3,
TBL30, AT1G77010, CRR21, AT1G12230, AT5G65533, RAN4, VAP27-2, AT1G34580, AT3G07200, AT2G06040, AT2G28970, AT2G27940, DHS1, AT1G55928, AT3G58330, UMAMIT37, ERF71, VGDH2, AT3G50685, FLA11, AT5G65535, RXF12, CIPK2, AT5G38820, AT2G45300,
AT3G51650, MIR447c, AT5G56075, AT3G62220, AT1G28280, GAUT12, TLP1, AT2G36570, AT4G20820, AT3G52070, AT3G06035, MBR1, AT4G32765, AT1G67180, AT5G52190, AT1G29270, bZIP2, AT3G45580, AT1G49490, SMT2, GCL2, CEP3, ATP-PRT2, AT3G25795, AT5G01020,
MTHFR1, SBTI1.1, HAT2, AT1G70780, AT5G16250, ELF3, LUP1, AT2G22650, AT3G05685, AT5G07600, AT1G43765, AT4G16070, AT2G43960, iqd32, AT1G68185, AT5G48790, PHOS32, AT3G25030, AT4G02950, AT1G04810, AT5G02240, AT5G60060, AT1G75170, AT4G38090, PUB9,
RLF, AT4G16447, ATU2AF35A, FIP2, AT5G42830, TOM20-4, AT2G11773, AT3G52285, AT5G66070, CPN20, AT3G04590, HOS10, AT4G16530, AT3G20760, AT5G39020, J20, AT1G03660, AT1G24159, AT2G21430, AT1G19340, AT5G51770, AT1G30780, AT1G09245, AT2G37900, AT5G63480,
AT5G06865, AT1G78400, AT1G77682, AT5G07572, AT5G66500, AT5G51950, PPD6, AT1G42120, AT1G59453, AT1G21530, AT2G47530, AT2G01600, CTF2A, AT2G04400, ABCG6, AT4G38710, AT4G30240, AT4G38040, FAP2, AT2G01050, AT5G61510, AT2G43386, AT2G22930, AT1G26620, AT1G49800,
APX1, AT2G17710, LON1, AT1G29500, STP12, AT5G65540, CYP79A3P, AT5G52965, AT3G03580, AT3G26770, AT4G27250, AT1G73320, AT4G08868, AT2G21120, AT5G42610, AP19, TPD1, ABCG20, AT2G46850, BCE2, AT1G33230, AT5G52550, AT2G27340, AT5G66250, RIN4,
AT2G05752, AT5G50370, CCoAOMT1, AT4G39140, AT5G05640, ATH13, SAC3C, AT4G39930, SGR9, QQT2, SAUL1, AT4G26375, AT2G48121, WIN2, PLIM2a, AT3G23300, TRA2, GRP20, AT1G43722, SCE1, MYB7, CASP4, ING1, CRLK1, AT5G51140,
AT4G20350, AT1G29460, AGP40, FOA1, AT3G13930, AT4G34450, iqd17, KCS16, STR18, AT3G60800, AT5G55340, UVI4, BRM, AT4G05040, AT4G05091, CYP704B1, MIND, AT5G61300, AT4G24160, AT1G70990, AT3G17380, AT4G22050, AT5G09820, MYB43, UCC1,
EDA4, AT3G06670, AGP21, AT1G23040, AT3G12170, AT3G46150, COBL8, AT1G61050, AT4G36440, AT2G18720, AT5G02980, AT5G28465, AT5G40710, AT3G03150, AT1G11990, AT1G14230, SESA1, AT1G16858, AT5G53240, AT2G15580, FRS8, AT1G48990, AT3G13840, AHL22, AT1G22651,
AT2G44640, AT2G27402, NUDT20, AT2G28940, MYB67, HSL2, AT1G09130, AT5G43211, AT5G27470, AT1G06470, MIR396b, AT1G62190, AT4G26290, AT1G15200, AT5G23750, AT2G22590, GLP5, AT5G40140, AT1G67350, AT1G18360, SGB1, AT4G17250, AT3G25640, AT1G01890, RALFL32,
TTG2, UMAMIT22, AT3G11100, AT5G35290, ORP3B, AT5G65550, AT1G64890, AT4G17453, SPL11, GPAT8, HSL1, AT5G41612, AT1G23710, AT3G06105, AT4G33760, AT1G77746, FRS9, AT2G18310, PGSIP5, AT1G34280, AT3G51560, KUP5, AT3G66652, AT1G29540, PAI3,
AT1G77992, PAI2, APG1, AT3G49142, AT1G73240, AT5G47030, AT4G05030, AT2G24470, AT5G60590, alpha-ADR, AT4G25707, AT1G58170, AT3G03160, AT1G31710, CSLE1, AT1G54385, AT5G40400, TRM10, AT5G61340, AT4G33080, AT3G50420, AT2G37780, AT3G11405, AT1G54540, PUP8,
AT5G46160, emb2191, AT1G58230, ATOBGM, AT1G74570, AT1G69080, PRP39-2, AT5G57625, LBD20, AT3G14395, AT4G33565, AT2G36130, CXE12, AT2G14760, LCB1, AT3G19370, NCRK, AT5G14360, CYP79F2, AT2G01010, NF-YC5, ALDH6B2, AT1G72420, AT5G11980, AT4G04601,
AT3G57250, AT4G33160, AT3G04860, AT2G30810, AT3G13600, TOC120, AT3G23350, ARF17, LAC13, RFC3, AT3G60110, AT3G17712, AT1G33709, ARAC5, AT2G36881, AT1G13540, GSTU8, AT1G15770, MIR828, AT3G26040, CPK18, AT1G26100, AT5G61750, AT5G41770, AT4G30800,
AT3G41762, AT1G14640, AT1G74060, AT4G26582, AT5G10160, AT5G19060, AT4G20430, AT4G32120, AT2G30160, AT1G01080, AT1G53360, RPD1, EIF4G, SP1L4, AT1G60680, AT5G35604, AT5G64401, AT1G71691, AT1G27461, G2484-1, AT1G74050, RALFL27, PSBP-1, CYP708A1, AT4G10800,
APX2, AT1G07100, emb2458, AT5G57410, AT5G54000, GSTU20, AT1G24010, RSZ22a, BGLU45, PHT4;2, AT1G67920, AT2G19000, AT3G20898, AT1G80290, AT1G69150, AT1G75720, AT4G29310, AT1G08530, AT5G34828, GH9A3, AT3G45680, AT3G29310, FER, AT4G13960, AT5G66211,
AT2G38890, AT5G11020, EDS1, AT3G04160, AT3G24510, AT3G45700, HPR3, CAM5, AT1G08165, AT2G21100, AT2G25890, AGP14, AT2G45930, OFP4, AT1G56140, WRKY65, AT3G22100, AT1G24030, CPK28, AT4G16855, LP1, AT3G43829, CYP71A27, AT1G33250, SWAP70,
AT5G36280, AT5G65900, AT5G62900, AT5G17510, AT5G55680, AT1G66810, GSTU21, AT4G14090, RARE1, NUDT11, AT1G08950, AT4G32785, AT3G11490, AT5G67040, AT5G48335, XDH1, AT4G11410, WOX12, ATPMEPCRD, AT1G06002, FRO8, AT5G02220, AT2G28710, BPC6, AT5G51580,
AT5G36230, AT1G63870, AGL52, KCS10, AT1G75163, ABCG12, AT1G03520, AT1G27695, G6PD6, AT1G19960, AT3G55070, AT3G14340, RABA6a, AT4G14905, AT3G32896, AT4G36770, AT1G21990, AT5G59860, DEG5, AT5G06540, AT5G64572, AT1G07520, AT5G54067, GLB1, RWA3,
SDG35, AT5G12090, NAC057, AT2G22820, AT1G73066, AT2G20921, AGP41, CKS, NUDT7, AT4G02760, HERK2, CKL2, AT1G25370, AT5G03500, PAG1, AT1G31390, DHAR1, APE1, AT1G29070, AQI, AT4G18280, AT5G41675, AT4G01290, CCH, CSA1,
U6acat, AT3G01580, MMZ1, BRU6, AT4G26040, AT1G16000, MEE47, AT5G24650, AT2G26800, DFB, AT1G05700, AT4G03405, LPPbeta, PPI2, NATA1, AT3G17365, ABF2, AT1G14549, UGT71C3, AT1G37020, VAMP725, AT4G33120, AT4G26483, AT1G62421, ASA1,
AT3G33528, AT3G49450, AT5G26220, LIN2, PDH-E1 BETA, PSAO, MYB23, AT1G62770, SUB1, AT1G13030, AT3G48060, AT1G65870, AT2G24310, SRD2, AT1G35333, PSK2, AT1G10120, AT4G05250, AT5G20820, AT1G12423, AT1G20100, EMB2654, CLPB4, AT2G44130, AT4G03820,
AT1G78280, LHCB6, AT2G30190, DRP4C, HA4, AT3G10415, AT5G18910, AT1G73325, AT1G12411, KNAT3, RWA4, AT4G03140, AT5G03700, ASF1B, AT1G15405, AT1G51650, AT2G22905, AT4G18690, AT3G62580, CAM9, RA-5, KEA1, DOF6, AT1G19660, AT3G11800,
PPa6, HMA1, SDG25, CYP98A3, AT4G21640, CRR28, AT2G25355, AT2G31590, AT1G06270, AT2G36510, AT5G37350, AT4G39580, RPA, UGT88A1, AT3G01430, AT5G53100, AT1G09440, AT5G66580, MEI1, PTB2, AT5G57820, AT5G58640, AT4G25692, MMZ2, PYL1,
CYP71A28, AT5G41765, AT1G02380, AT2G38900, AT4G02040, AT3G49055, ESP, AK-LYS1, AT1G58110, AT1G16210, SUVR4, AT4G10820, AT1G49260, AT4G30470, MPK7, CER9, TPX2, CDS4, AT2G24700, AT1G63230, AT4G26880, LEA, AT1G28281, AT5G22450, MCT1,
GOX3, AT4G03480, AT3G17130, AT3G50800, AT3G11460, AT2G44630, AT4G13820, CSI1, GSH2, LARP1a, AT3G14360, ALA2, ftsh7, AT5G22020, RHC1A, PGN, AT2G25169, AT2G37030, TOM6, AT4G36080, AT1G68860, HAF2, MIR831, AT4G29030, HTH,
AT2G36770, Pnsl5, GSR2, AT1G12244, AT4G31075, RID3, AT1G14345, CPK14, AT2G19680, KAB1, FRS1, AT5G26717, HMA4, AT3G21330, SK20, AT3G10840, AT5G66010, AT1G68960, OMTF3, AT2G43220, AT3G04500, AT4G03020, AT2G14870, EXT10, AT3G11395,
AT1G47900, AT5G09840, AT1G47480, AT2G14692, ARR3, CLPS3, AT2G28060, AT1G23052, AT5G11070, RS40, AT5G13970, AT4G33730, MIR833a, BAN, IMPL2, AT3G57790, AT1G05136, PRA1.B5, emb1427, AT3G17680, AT3G17570, TET17, FLR1, AT5G41580, AT4G22753,
GLC, AT5G66240, AT1G73885, AT5G56840, PGR5-LIKE A, AT1G12460, MEE69, PP2-A4, AT3G58770, AT2G01240, AT5G08480, AT2G37670, AT3G58700, AT3G17500, AT1G67700, EMB175, AT5G42310, TOM40, GATA9, ETG1, AT4G21630, AT3G57500, AT2G11890, MKP2, AGL83,
AT5G48800, AT1G55930, AT3G45840, AT3G49310, AT3G11620, TOM1, AT5G03285, ASIL2, AT3G08630, AT5G02870, AT1G73930, AT3G57340, AT2G23910, AT3G54250, ACA7, SLG1, PUB17, MBD11, AT5G61100, AT2G31810, AT4G27020, AT1G33811, ACR8, AT1G80970, AT2G21630,
AT2G17210, GRP7, AT2G23450, SCAR4, AT3G61750, AT4G05095, WAG1, CPK16, AT2G05635, AT4G10370, AT4G21780, AT3G53600, AT1G09500, AT5G14530, AT4G15240, CNGC19, AT3G54680, AT4G10510, NAC2, TAF13, AT2G16020, AT4G12545, AT1G23350, AT5G03100, AT4G26860,
AT4G23390, AT2G16760, AT1G72070, NUA, AT1G32020, AT5G33330, AT5G58400, RPK2, AT4G34090, AT5G42060, PIP2;5, RHM1, AT4G06639, AT3G45710, AT4G24975, AT5G16720, EXO70H2, AT1G24267, RLP36, AT1G44990, CESA5, AT3G15070, AT3G58320, AT5G28500, AT3G50845,
AT1G71015, AT5G66710, AT5G54450, CP12-3, AT3G51644, AT4G37409, AT2G18210, MAP70-4, AT3G50505, AT1G09470, AT3G14600, OFP17, AT3G07470, WRKY60, STO, AT5G10210, AT2G34740, BGLU41, AT1G19980, AT2G24020, AT5G44360, PYR4, AT1G31460, AT2G43390, AT2G36210,
AT2G46320, AT1G56230, AT3G20220, NAC049, AT3G01310, KAO2, AT1G25530, DPB, AT2G46560, AT5G45360, GC1, AT3G60238, AT1G24130, SKIP3, AT3G13226, AT3G16710, AT1G08125, ERG28, AT4G28460, CCR1, AT1G67470, AT4G38092, AT4G08210, CNGC7, AT3G20260,
AT5G65300, AT2G40070, AT3G49650, AT4G24610, AT3G48900, AT5G24970, AT2G21680, NAC096, AT1G35545, AT3G43280, MAA3, AT4G36648, MYB49, MIR835, AT1G53345, THI2.1, GLN1.3, PROPEP6, AT1G51200, SPY, AT3G26235, TT4, AT4G39550, AT4G03380, CYP79B3,
ABCG33, AT1G05270, AT5G14035, AT5G23820, SKIP16, CYP86A4, AT5G53320, CINV2, AT2G30310, DER2.1, AT2G29040, IQD3, LZF1, UAP56a, AT2G37870, AT4G37880, AT1G66245, FKBP13, AT1G50470, AT4G28350, TAFII21, PERK3, AT2G40802, PEX1, AT1G03540,
DJ1F, COBL5, GSTU3, AT2G25280, CYP96A9, PRK, AT1G06137, AT3G43750, NAC069, AT2G44510, AT2G20470, PP2-B5, AT2G01175, AT4G07950, F3H, AT5G46115, AT5G51910, AT2G48090, AT4G09810, AT2G11010, UGP3, AT5G50180, AT1G22403, AT4G40085, UGT73B4,
PEPR1, CRK37, CYP72A8, AT2G37478, AT2G18890, LpxK, AT5G27120, AT1G34270, AT5G48940, IMPA-6, AT1G26218, ENODL5, AT5G08720, AT1G65570, CKB2, AT3G11285, AT5G36100, AT1G24270, AT4G19829, AT2G44730, MIR839, AT1G23590, UGT89B1, PAP29, AT3G45210,
AT2G17845, AT5G35470, TCP9, AT5G23890, AT1G03240, AT1G78560, AT4G36808, AT1G29380, AT3G10120, LYK5, AT2G19960, AT1G26590, AT5G42232, AT1G35516, AT3G48390, HCT, HOS15, AT3G42390, AT2G38950, AT1G68080, AT1G72175, SCPL19, AT2G38780, ORC3, AT4G14200,
AT1G24360, CP12-2, AT3G18120, AT3G60710, AT1G51110, AT3G02390, AT1G44191, AT2G05830, CASP3, AT4G29970, OFP18, AT5G19370, CNGC18, SFR6, AT1G50740, SULA, AT2G36410, SNX2b, AT3G22121, U2.4, SAC8, AT1G78420, BGLU17, SAHH2, AT4G28450,
AT3G05990, AT3G09980, AT1G75190, AT4G04750, AT2G43260, AT2G35580, AT5G22170, AT4G21770, AT3G48810, AT4G10430, AT2G42310, AT3G22540, SHT, RbcX2, AT5G60730, AT1G19970, AT1G26200, TO2, AT3G05600, AT4G11290, MUR1, AT5G35100, AT5G59055, CCD1, AT5G47260,
AUR2, AT5G13890, AT5G12040, AT3G59620, AT5G59400, AT3G53770, AT4G15960, AT3G28460, STP14, AT5G52080, PBCP, AT4G29700, AT1G29418, AT4G29770, MEE50, SAPX, AT5G38720, AT1G66060, AT4G23885, AT5G02160, AT2G39110, AT5G66120, AT3G51270, AT2G22890, REME1,
AT2G42930, CDKC;1, AT1G35181, VSP1, AT3G62590, AT5G53330, CHX21, AT3G14960, APS4, AT1G64470, AT3G52060, AT1G50270, AT4G38080, AT3G13228, NIT2, CRR7, CHIL, FUT3, TSD2, AT2G03821, COR15B, AT1G01570, NPSN13, AT1G05170, AT2G40660,
AT1G33925, AT3G45965, AT5G26730, AT2G06845, SBT3.3, AT5G16920, CBL, AT5G26960, AT3G46650, AT1G24735, AT5G13900, FD3, WNK2, AT4G29980, MSS1, MTHFR2, AT1G24210, AT1G29760, AT1G09390, AT5G36190, AT1G16350, CYP705A1, AT3G43270, SYP52, AT1G23220,
RUS6, AT3G06390, AT2G29340, AT3G49150, AT1G11220, AT1G20220, AT4G25690, AT5G51890, CEL5, HSK, AT3G44400, AT3G10116, XCT, AT1G74730, PIP1;5, AT3G53890, PP2-B14, AT5G28520, AT1G11850, AT5G51920, AT1G26796, AT3G13590, AER, CRR42, AT5G38680,
BAM7, ADT5, GPAT7, AT1G75650, AT1G30475, MPK11, AT1G16916, EXO70B1, AT4G09649, AT4G35980, AT2G44410, APS2, AT4G31030, AT2G40116, AT1G07690, AT3G02420, AT3G53100, AT1G18720, AT5G47250, AT5G37474, AT1G63240, ARLA1B, AT1G06340, AT2G34590, PYL7,
AT1G50020, AT1G14430, AT2G42950, AT1G75570, AT1G77500, AT3G50840, AT5G55320, THA1, PAO3, IAA13, G6PD3, STE14A, AT3G02360, EDL2, AT5G12410, AT5G66330, AT5G58370, AT1G53790, GATL5, AT3G24840, PAS1, AT5G56370, AT2G45620, CRLK2, AT2G43375,
AT2G45180, RLP35, AT5G23370, AT4G08270, AT4G26990, AT5G55505, AT3G19085, AT1G29700, BARD1, AT1G67635, AT3G16940, AT4G22580, AtRZ-1b, AT2G21200, AT2G42860, CSLA02, AT1G74545, AT4G29020, PTR6, AT4G28340, AT4G19240, ACDO1, APR1, AT2G42060, AT5G27890,
AT4G21865, MYB111, AT5G56570, AT1G56233, AT1G15850, AT4G24920, AT4G17975, AT1G05980, AT5G36260, CIP7, AGD6, MEE53, AT3G19360, SNL4, AT1G11230, AT3G08640, UGT71C1, AT1G71110, ASP4, AT1G71360, AT4G22530, AT4G11180, USP, SAUR21, AT3G49890,
AT3G18580, AT5G24080, AT5G54020, AT5G11410, AT3G10845, PMT1, TT5, AT5G14520, AT3G60810, AT4G35220, COPT5, CBR, COB, AT3G58610, AT4G35240, AT2G19385, AGO9, AT2G32190, AT5G13920, AT5G54148, KAT5, AT2G43760, AT1G53800, AT3G15040, AT5G19570,
CYP83A1, AT5G37485, AT5G20500, AT2G18162, AT3G61800, AT3G28440, AT2G43235, AT5G07490, AT2G31141, AT5G24610, AT2G43420, AT1G19000, AT3G57160, AT5G61530, AT1G45231, AT3G20270, SMZ, DRH1, AT4G37080, CHR11, AT2G24280, GolS3, AT4G26390, AT3G15930, AT5G42360,
LCL1, AT4G08351, AT2G14255, AT1G32410, TBL3, AT2G30850, ALDH5F1, AT4G31080, AT1G32530, AT4G18090, AT1G31840, ABCB1, AT5G66005, MEE3, GH9B5, AT5G63200, PSBW, AT5G27460, AT2G31215, AT1G78170, UGT78D1, AT5G22550, AT1G66110, TRFL5, AT3G44100,
YSL5, TSB2, KCS15, NF-YB11, NF-YC8, AT2G23110, AT3G15010, RDUF1, AT3G42550, CCT2, AOAT2, AT4G15820, AT5G01849, AT1G16180, AT5G16330, AT1G03700, BGLU24, AT5G27967, PA200, BCDH BETA1, AT5G25640, ETFQO, AT3G22600, AT5G24990, GAUT7,
AT1G05450, AT2G43720, AT5G19510, AT5G41109, AT4G03723, AT4G28405, AT4G25370, TET16, AT1G09190, ATCRT1, AT5G01870, RAD23A, AT2G07687, AT1G12650, SLT1, AT1G31450, AT5G39410, XCP2, AT4G24810, CML11, AT1G49390, LUL3, AT1G01230, AT4G02655, AT4G34960,
GDU2, AT5G48340, NF-YC13, AT1G55535, AT3G05270, WLIM2b, CalS7, AT5G08300, GSL8, RAP2.6, AT4G04670, AT5G63040, ORC4, ABCG23, DFR, AT5G58100, IQD14, AKN2, AT3G24535, AS2, AT5G53048, AT4G22490, AT5G53588, AT2G39440, AT1G65270,
ECP63, ARA12, CIPK18, AT1G11690, AT1G07220, AT3G60560, ECHIA, WAKL5, TRFL1, AT5G43930, AHP3, RUL1, AT2G40650, XTH4, AT1G21722, AT2G22960, AT3G48115, AT3G27425, AT3G12100, AT5G27889, AT4G21910, AT4G26220, AT5G64600, PETE1, AT3G55920,
AT1G63080, BPM4, AT4G33865, EMB3135, AT1G24388, ZIP11, 4CL1, AT5G50990, AT1G43171, WRKY66, AT5G48530, SYP122, MIR167d, AT5G66220, LAC6, AT1G54720, AT3G43290, G6PD4, AT4G39130, AT5G05985, AT2G04680, AT3G59740, AT4G31070, AT2G21340, AT5G61660
